Gene set: DYCLONINE
Species: Homo sapiens
Database: Harmonizome dataset DGIdb Drug Targets 2026
Description: N-Ethylpiperidine in which one of the hydrogens attached to the methyl group is substituted by a 4-butoxybenzoyl group. (Chemical Entities of Biological Interest Ontology, CHEBI_4724)
Link: https://dgidb.org/results?searchType=drug&searchTerms=DYCLONINE
Set type: drug
Association: protein-drug associations by data aggregation and curation
Measurement: association by data aggregation

Genes (9):
SCN10A, SCN5A, ALDH1A1, CYP2C9, GMNN, VDR, CYP1A2, CYP2D6, EHMT2
